Set: Decreased Molar Number MP:0006400
Species: Mus musculus
Database: Enrichr library MGI Mammalian Phenotype Level 4 2024
Set type: genes associated with a phenotype
Resource: http://www.informatics.jax.org/

Genes (10):
Bmp7, Dmp1, Eda, Edar, Edaradd, Fgfr2, Lrp6, Nkx2-3, Pax9, Src
